Organism: Caenorhabditis elegans
Source: WormEnrichr library Coexpression Predicted GO Biological Process 2018
Set type: genes predicted for the term from their co-expression with genes already linked to it

Genes (144):
myo-1 fbl-1 gid-2 prk-1 unc-49 nlg-1 ccch-1 mef-2 unc-16 sma-10 ckr-2 plx-2 unc-43 nhl-1 nep-2 egl-19 feh-1 ace-2 exc-5 hda-4 camt-1 lin-18 catp-7 unc-73 lin-14
eps-8 plc-1 unc-96 pde-6 frm-1 tub-2 tni-4 mrp-2 ZC190.4 mrp-1 acy-1 lin-59 ipp-5 gon-1 vhp-1 aex-3 rbc-1 fut-8 egl-15 vha-5 kin-1 gcy-28 tpa-1 nhr-3 ist-1
gtl-1 Y70G10A.3 unc-44 itr-1 unc-53 hif-1 C04E12.4 pde-4 vab-10 exc-7 F21D12.3 abt-2 unc-105 dyc-1 lat-2 bug-1 let-756 cccp-1 bar-1 dlk-1 rig-6 mgl-2 gap-1 egl-8 uig-1
snf-12 atgp-1 tax-6 hlh-11 kgb-1 R07E3.1 twk-8 pat-2 gpa-17 acy-3 ncr-1 egl-44 nkb-3 unc-9 pat-12 gon-2 unc-83 pgp-10 tat-2 lfe-2 unc-68 gpcp-1 kin-36 unc-82 deb-1
F54D1.6 kin-29 sma-9 pdfr-1 let-805 jph-1 clip-1 unc-89 kin-2 ceh-18 avr-15 aat-5 F43B10.1 abts-3 frm-3 snf-3 tom-1 ace-1 unc-13 unc-36 che-3 soc-2 cca-1 gbb-1 unc-14
kcc-2 snf-11 lin-2 sulp-8 ikb-1 trak-1 rpm-1 egl-10 ras-1 sta-2 unc-80 mlk-1 mca-2 sem-4 slo-2 unc-103 slo-1 saeg-1 dep-1

Set: regulation of kinase activity (GO:0043549)
